POGLUT1 (Homo sapiens): relations recorded in curated interaction databases

POGLUT1 interacts with A2M (IntAct/BioGRID) [PMID 28514442, 33961781]; ACADS (BioGRID) [PMID 35831314]; AHSA1 (BioGRID) [PMID 35831314]; ALPP (BioGRID) [PMID 33961781]; ANPEP (BioGRID) [PMID 35831314]; ART3 (BioGRID) [PMID 26186194, 28514442, 33961781]; ATPAF1 (BioGRID) [PMID 35831314]; BST1 (BioGRID) [PMID 33961781]; C1QA (BioGRID) [PMID 33961781]; C1QTNF7 (BioGRID) [PMID 33961781]; C1orf54 (BioGRID) [PMID 33961781]; CALR3 (BioGRID) [PMID 34079125]; CANX (IntAct/BioGRID) [PMID 26186194, 28514442, 33961781, 35271311]; CASP4 (BioGRID) [PMID 35831314]; CCL3 (BioGRID) [PMID 33961781]; CD160 (BioGRID) [PMID 33961781]; CD46 (BioGRID) [PMID 35831314]; CEACAM8 (BioGRID) [PMID 33961781]; CFC1 (BioGRID) [PMID 33961781]; CGAS (BioGRID) [PMID 30471916]; CLEC12B (BioGRID) [PMID 33961781]; CLGN (BioGRID) [PMID 33961781]; CSGALNACT2 (IntAct/BioGRID) [PMID 26186194, 28514442, 33961781]; DHFR2 (BioGRID) [PMID 33961781]; DHH (BioGRID) [PMID 33961781].
POGLUT1 interacts with DHX29 (BioGRID) [PMID 22939629]; DHX40 (BioGRID) [PMID 22939629]; DNAJC17 (BioGRID) [PMID 35831314]; DPEP2 (IntAct/BioGRID) [PMID 26186194, 28514442, 33961781]; EDDM3B (BioGRID) [PMID 33961781]; ELSPBP1 (BioGRID) [PMID 33961781]; EVPL (BioGRID) [PMID 35831314]; F9 (IntAct/BioGRID) [PMID 28514442, 33961781]; FBXO2 (BioGRID) [PMID 33961781]; FBXO45 (BioGRID) [PMID 33961781]; FBXO6 (IntAct/BioGRID) [PMID 22268729, 26186194, 28514442, 33961781]; FSTL4 (BioGRID) [PMID 33961781]; GAA (IntAct/BioGRID) [PMID 28514442, 33961781]; GGH (BioGRID) [PMID 33961781]; GNA11 (BioGRID) [PMID 35831314]; HECTD3 (IntAct/BioGRID) [PMID 26186194, 28514442]; HNRNPDL (BioGRID) [PMID 35831314]; HNRNPL (BioGRID) [PMID 28611215]; HPN (BioGRID) [PMID 33961781]; IL5RA (BioGRID) [PMID 33961781]; ISLR (BioGRID) [PMID 33961781]; ITGB4 (BioGRID) [PMID 35831314]; KCMF1 (BioGRID) [PMID 26186194]; LAMTOR3 (BioGRID) [PMID 35831314]; LCN6 (BioGRID) [PMID 33961781].
POGLUT1 interacts with LGI1 (BioGRID) [PMID 33961781]; LIPG (BioGRID) [PMID 33961781]; LLCFC1 (BioGRID) [PMID 33961781]; LRRC59 (BioGRID) [PMID 34079125]; LY6H (BioGRID) [PMID 33961781]; LY86 (BioGRID) [PMID 33961781]; LYPD4 (IntAct/BioGRID) [PMID 28514442, 33961781]; LYZL1 (IntAct/BioGRID) [PMID 28514442, 33961781]; LYZL2 (IntAct/BioGRID) [PMID 28514442, 33961781]; LYZL6 (BioGRID) [PMID 33961781]; MAGT1 (BioGRID) [PMID 33961781]; MFAP4 (BioGRID) [PMID 33961781]; MSTN (BioGRID) [PMID 33961781]; MYCBP2 (BioGRID) [PMID 33961781]; NAAA (IntAct/BioGRID) [PMID 26186194, 28514442, 33961781]; NADK2 (BioGRID) [PMID 35831314]; NCR3 (BioGRID) [PMID 33961781]; NR2F2 (BioGRID) [PMID 35831314]; OS9 (BioGRID) [PMID 33961781]; PDGFRA (BioGRID) [PMID 33961781]; PI15 (BioGRID) [PMID 33961781]; PIGT (IntAct/BioGRID) [PMID 28514442, 33961781]; PLAUR (IntAct/BioGRID) [PMID 26186194, 28514442, 33961781]; PON2 (IntAct/BioGRID) [PMID 26186194, 28514442, 33961781]; PRG2 (BioGRID) [PMID 33961781].
POGLUT1 interacts with PRG3 (IntAct/BioGRID) [PMID 28514442, 33961781]; PSCA (BioGRID) [PMID 33961781]; PTCH1 (BioGRID) [PMID 33961781]; PTPRK (IntAct/BioGRID) [PMID 26186194, 28514442, 33961781]; QRSL1 (BioGRID) [PMID 35831314]; RLN1 (BioGRID) [PMID 33961781]; SCGB1D1 (BioGRID) [PMID 33961781]; SCGB2A1 (BioGRID) [PMID 33961781]; SCGB2A2 (BioGRID) [PMID 33961781]; SDF2L1 (BioGRID) [PMID 33961781]; SQSTM1 (BioGRID) [PMID 33961781]; ST14 (BioGRID) [PMID 33961781]; SUSD4 (IntAct/BioGRID) [PMID 26186194, 28514442, 33961781]; TAFAZZIN (IntAct/BioGRID) [PMID 26186194, 28514442, 33961781]; TCN2 (BioGRID) [PMID 33961781]; TGOLN2 (BioGRID) [PMID 35696571]; TIMP3 (BioGRID) [PMID 33961781]; TMEM106B (BioGRID) [PMID 33545068]; TMEM25 (IntAct/BioGRID) [PMID 26186194, 28514442, 33961781]; TMPRSS13 (BioGRID) [PMID 33961781]; TP53RK (BioGRID) [PMID 35831314]; TRAV20 (BioGRID) [PMID 33961781]; TRIM29 (BioGRID) [PMID 35831314]; TRIM67 (BioGRID) [PMID 36215168]; TXNDC16 (BioGRID) [PMID 33961781].
POGLUT1 interacts with UBR1 (BioGRID) [PMID 33961781]; UBR4 (BioGRID) [PMID 26186194]; UBR5 (IntAct/BioGRID) [PMID 28514442]; UGGT2 (BioGRID) [PMID 33961781]; UGT1A10 (BioGRID) [PMID 33961781]; UQCC1 (BioGRID) [PMID 33961781]; ZZEF1 (IntAct/BioGRID) [PMID 26186194, 28514442].